Organism: Homo sapiens
Source: TargetScan Human 7.2
Method: predicted from conserved seed matches in 3' UTRs; 8mer sites are usually the strongest, then 7mer-m8 and 7mer-A1

Predicted targets whose best site is 7mer-a1 (27):
ANK1 CALD1 CHEK1 CUL3 CUL4A DCAF12 DLGAP4 FAM241A HSF2BP LMNB2 MEX3A MMP16 PABIR1 PAPPA PKNOX1 PLEKHA3 PLPP3 PPARGC1B QTMAN ROCK1 RPRD2 SETD9 SLC25A33 TWIST1 USP46
WDR7 YPEL1

Predicted targets whose best site is 7mer-m8 (45):
CELF3, SEMA3A, AMER1, AQR, UBE2N, FBXO28, ARK2C, GNPTAB, KIF5A, EIF4E, SUFU, SORL1, BRAP, SPATA2, SACK1F, PABPN1, NETO1, TPT1, TENT5A, TPD52, MEGF9, PHF21A, TNRC6B, TFRC, CBARP,
HLF, FOXP2, LRRC40, LSM12, XPO5, ALKBH5, HTRA2, ZNFX1, CCDC120, SDHC, COL7A1, PROX1, IGF1, GRAMD1B, STAG1, PDGFC, FMNL3, RAD54B, SOX4, DESI1

Predicted targets whose best site is 8mer (42):
NOVA2, HSH2D, QSER1, NDST1, PEAK1, ELP1, PKIA, NFIC, MTHFD2, ETV5, BRK1, IL22RA2, NAA50, ORC2, SLC25A37, GNAQ, CBX5, WNT2B, ZNF609, LEF1, ARMC10, ZNF445, UBXN7, ERBB4, TIMM10B,
ADAM10, SLC2A4, FP15737, FIGN, PIP4K2B, SETD3, TASL, GPATCH2L, KPNA3, SPTY2D1, APBB2, TAOK1, TRIP11, PDE7A, AMOT, IL7R, BTN1A1

microRNA family: miR-1251-5p
